Organism: Homo sapiens
Source: Enrichr library PFOCR Pathways 2023
Set type: genes read from a pathway figure of a published paper
Resource: https://pfocr.wikipathways.org/

Genes (16):
- CD19 (CD19 molecule)
- BCL10 (BCL10 immune signaling adaptor)
- PTPN7 (protein tyrosine phosphatase non-receptor type 7)
- ATF2 (activating transcription factor 2)
- CDC42 (cell division cycle 42)
- TEC (tec protein tyrosine kinase)
- CD28 (CD28 molecule)
- GRB2 (growth factor receptor bound protein 2)
- ITK (IL2 inducible T cell kinase)
- ELK1 (ETS transcription factor ELK1)
- RAC1 (Rac family small GTPase 1)
- PTEN (phosphatase and tensin homolog)
- CD79B (CD79b molecule)
- MTOR (mechanistic target of rapamycin kinase)
- LCK (LCK proto-oncogene, Src family tyrosine kinase)
- CD4 (CD4 molecule)

Gene set: PMC3513309 F3
Study: PMC3513309
